lacrimal gland development (GO:0032808)
Mus musculus, miEAA, GO Annotations indirect mature

microRNAs (29):
mmu-miR-7a-5p, mmu-miR-291a-3p, mmu-miR-340-5p, mmu-miR-295-5p, mmu-miR-31-5p, mmu-miR-539-3p, mmu-miR-467f, mmu-miR-381-3p, mmu-miR-758-3p, mmu-miR-124-5p, mmu-miR-1192, mmu-miR-124-3p, mmu-miR-3473c, mmu-miR-3473a, mmu-miR-338-3p, mmu-miR-495-3p, mmu-miR-145a-5p, mmu-miR-202-5p, mmu-miR-1943-5p, mmu-miR-343, mmu-miR-294-5p, mmu-miR-669m-3p, mmu-miR-202-3p, mmu-miR-185-5p, mmu-miR-20a-5p,
mmu-miR-712-5p, mmu-miR-494-3p, mmu-miR-882, mmu-miR-17-5p
